# synaptonemal complex

Organism: Arabidopsis thaliana
Source: Gene Ontology annotations
Aspect: cellular component
Evidence codes: IBA biological aspect of ancestor; IDA direct assay

A proteinaceous scaffold found between homologous chromosomes during meiosis. It consists of 2 lateral elements and a central element, all running parallel to each other. Transverse filaments connect the lateral elements to the central element.

Genes annotated directly (6):
- ASY1 (DNA-binding HORMA family protein): is active in, IBA
- AT4G18490 (uncharacterized protein): located in, IDA PMID:40579437
- AT4G24710 (pachytene checkpoint-like protein): located in, IDA PMID:26182244
- MRE11 (DNA repair and meiosis protein (Mre11)): located in, IDA PMID:18293007
- ZYP1a (Myosin heavy chain-related protein): located in, IDA PMID:16230536
- ZYP1b (Myosin heavy chain-related protein): located in, IDA PMID:16230536

Further genes annotated to more specific terms (2):
- AT3G28370 (spindle assembly checkpoint component)
- AT1G33500 (tropomyosin)

Identifier: GO:0000795
Parent terms: is a synaptonemal structure
Child terms with annotated genes: central element (2)
